Organism: Mus musculus
Source: Alliance of Genome Resources curated wild-type expression
Aspect: anatomical structure

Genes expressed here (67):
- Acot6 (acyl-CoA thioesterase 6): (TS23, RNA in situ) PMID:21267068
- Bcl2a1a (B cell leukemia/lymphoma 2 related protein A1a): (TS23, RNA in situ) PMID:8952545
- Bcl9l (B cell CLL/lymphoma 9-like): (TS23, RNA in situ) PMID:21267068
- Bmp5 (bone morphogenetic protein 5): (TS23, RNA in situ) PMID:21267068
- Brpf3 (bromodomain and PHD finger containing, 3): (TS23, RNA in situ) PMID:21267068
- Ccn2 (cellular communication network factor 2): (TS27, RNA in situ) PMID:15981023; (TS24, RNA in situ) PMID:15981023
- Cit (citron): (TS23, RNA in situ) PMID:21267068
- Col10a1 (collagen, type X, alpha 1): (TS24, RNA in situ) PMID:15981023; (TS27, RNA in situ) PMID:15981023
- Col11a1 (collagen, type XI, alpha 1): (TS23, RNA in situ) PMID:9560475; (TS23, RNA in situ) PMID:21267068; 1 more
- Col11a2 (collagen, type XI, alpha 2): (TS23, RNA in situ) PMID:9560475
- Col27a1 (collagen, type XXVII, alpha 1): (TS23, RNA in situ) PMID:21267068
- Col9a1 (collagen, type IX, alpha 1): (TS23, RNA in situ) PMID:21267068
- Cthrc1 (collagen triple helix repeat containing 1): (TS23, RNA in situ) PMID:21267068
- Cytl1 (cytokine-like 1): (TS23, RNA in situ) PMID:21267068
- Ebi3 (Epstein-Barr virus induced gene 3): (TS23, RNA in situ) PMID:21267068
- Emp3 (epithelial membrane protein 3): (TS23, RNA in situ) PMID:21267068
- Esr1 (estrogen receptor 1 (alpha)): (TS23, immunohistochemistry) PMID:18513276; (TS26, immunohistochemistry) PMID:18513276; 1 more
- Fbln7 (fibulin 7): (TS23, RNA in situ) PMID:21267068
- Fmod (fibromodulin): (TS23, RNA in situ) PMID:21267068
- Gaa (glucosidase, alpha, acid): (TS23, RNA in situ) PMID:21267068
- Gsta4 (glutathione S-transferase, alpha 4): (TS23, RNA in situ) PMID:21267068
- H2-T22 (histocompatibility 2, T region locus 22): (TS23, RNA in situ) PMID:21267068
- Haus4 (HAUS augmin-like complex, subunit 4): (TS23, RNA in situ) PMID:21267068
- Lars1 (leucyl-tRNA synthetase 1): (TS23, RNA in situ) PMID:21267068
- Matn1 (matrilin 1, cartilage matrix protein): (TS23, RNA in situ) PMID:21267068
- Mia (MIA SH3 domain containing): (TS23, RNA in situ) PMID:21267068
- Mir140 (microRNA 140): (TS23, RNA in situ) PMID:21267068
- Mir218-1 (microRNA 218-1): (TS23, RNA in situ) PMID:21267068
- Mir218-2 (microRNA 218-2): (TS23, RNA in situ) PMID:21267068
- Mir292 (microRNA 292): (TS23, RNA in situ) PMID:21267068
- Mir29b-1 (microRNA 29b-1): (TS23, RNA in situ) PMID:21267068
- Mir29b-2 (microRNA 29b-2): (TS23, RNA in situ) PMID:21267068
- Mir34b (microRNA 34b): (TS23, RNA in situ) PMID:21267068
- Mir34c (microRNA 34c): (TS23, RNA in situ) PMID:21267068
- Mir375 (microRNA 375): (TS23, RNA in situ) PMID:21267068
- Mir697 (microRNA 697): (TS23, RNA in situ) PMID:21267068
- Mir770 (microRNA 770): (TS23, RNA in situ) PMID:21267068
- Msrb3 (methionine sulfoxide reductase B3): (TS23, RNA in situ) PMID:21267068
- Nans (N-acetylneuraminic acid synthase (sialic acid synthase)): (TS23, RNA in situ) PMID:21267068
- Ncmap (noncompact myelin associated protein): (TS23, RNA in situ) PMID:21267068
- Papss2 (3'-phosphoadenosine 5'-phosphosulfate synthase 2): (TS24, RNA in situ) PMID:17436279; (TS23, RNA in situ) PMID:21267068
- Peli2 (pellino 2): (TS23, RNA in situ) PMID:21267068
- Pkd1 (polycystin 1, transient receptor potential channel interacting): (TS25, RNA in situ) PMID:10213389; (TS24, RNA in situ) PMID:10213389
- Plcg2 (phospholipase C, gamma 2): (TS23, RNA in situ) PMID:21267068
- Plekhb1 (pleckstrin homology domain containing B1): (TS23, RNA in situ) PMID:21267068
- Podn (podocan): (TS23, RNA in situ) PMID:21267068
- Runx2 (runt related transcription factor 2): (TS24, RNA in situ) PMID:9182762
- Scn5a (sodium channel, voltage-gated, type V, alpha): (TS23, RNA in situ) PMID:21267068
- Scyl1 (SCY1-like 1 (S. cerevisiae)): (TS23, RNA in situ) PMID:21267068
- Shc4 (SHC (Src homology 2 domain containing) family, member 4): (TS25, immunohistochemistry) PMID:21117147
- Sim2 (single-minded family bHLH transcription factor 2): (TS24, RNA in situ) PMID:8812055
- Smoc1 (SPARC related modular calcium binding 1): (TS23, RNA in situ) PMID:21267068
- Sox8 (SRY (sex determining region Y)-box 8): (TS24, knock-in reporter) PMID:11564878
- Spmip6 (sperm microtubule inner protein 6): (TS23, RNA in situ) PMID:21267068
- Stard3nl (STARD3 N-terminal like): (TS23, RNA in situ) PMID:21267068
- Sult1c2 (sulfotransferase family, cytosolic, 1C, member 2): (TS23, RNA in situ) PMID:21267068
- Tmem50b (transmembrane protein 50B): (TS23, RNA in situ) PMID:21267068
- Tnfrsf11b (tumor necrosis factor receptor superfamily, member 11b (osteoprotegerin)): (TS23, RNA in situ) PMID:9108485
- Tram2 (translocating chain-associating membrane protein 2): (TS23, RNA in situ) PMID:21267068
- Trmt10c (tRNA methyltransferase 10C, mitochondrial RNase P subunit): (TS23, RNA in situ) PMID:21267068
- Trpv4 (transient receptor potential cation channel, subfamily V, member 4): (TS23, RNA in situ) PMID:21267068
- Tut7 (terminal uridylyl transferase 7): (TS23, RNA in situ) PMID:21267068
- Unc5cl (unc-5 family C-terminal like): (TS23, RNA in situ) PMID:21267068
- Vegfb (vascular endothelial growth factor B): (TS23, immunohistochemistry) PMID:10340753
- Wwp2 (WW domain containing E3 ubiquitin protein ligase 2): (TS23, RNA in situ) PMID:21267068
- Zc3h18 (zinc finger CCCH-type containing 18): (TS23, RNA in situ) PMID:21267068
- Zfp553 (zinc finger protein 553): (TS23, RNA in situ) PMID:21267068

Structure: hyoid
Identifier: EMAPA:18650
Parent terms: is a bone; part of pharynx skeleton
